# circulatory system development

Organism: Danio rerio
Source: ZFIN single-gene phenotypes, by affected structure or process
Aspect: biological process
Further genes annotated only to more specific terms: 849

The process whose specific outcome is the progression of the circulatory system over time, from its formation to the mature structure. The circulatory system is the organ system that passes nutrients (such as amino acids and electrolytes), gases, hormones, blood cells, etc. to and from cells in the body to help fight diseases and help stabilize body temperature and pH to maintain homeostasis.

Genes whose perturbation gives this phenotype (2):
- tbx20 (T-box transcription factor 20): (disrupted) AB + MO1-tbx20 ZDB-PUB-021105-11; (disrupted) AB + MO2-tbx20 ZDB-PUB-021105-11
- f2r (coagulation factor II thrombin receptor): (disrupted) AB + MO1-f2r ZDB-PUB-120807-40; (disrupted) AB + MO3-f2r ZDB-PUB-120807-40

Identifier: GO:0072359
Parent terms: is a system development; is a animal gross anatomical part developmental process
Child terms with annotated genes: vasculature development (283); heart development (621)
